Organism: Mus musculus
Source: Alliance of Genome Resources disease annotations
Evidence codes: IEA electronic annotation

Associated genes (1):
- Tnfrsf9 (tumor necrosis factor receptor superfamily, member 9): implicated via orthology, IEA based on TNFRSF9 (Hsa)

Disease: immunodeficiency 109
A primary immunodeficiency disease that is characterized by onset of recurrent sinopulmonary infections in childhood and that has material basis in homozygous mutation in the TNFRSF9 gene on chromosome 1p36.
Identifier: DOID:0061078
Synonyms: IMD109; immunodeficiency-109 with EBV-induced lymphoproliferation; immunodeficiency-109 with Epstein-Barr virus (EBV)-induced lymphoproliferation; immunodeficiency 109 with lymphoproliferation
Parent terms: is a autosomal recessive disease; is a primary immunodeficiency disease
